retinitis pigmentosa 90
Mus musculus, Alliance of Genome Resources disease annotations

A retinitis pigmentosa characterized by onset in the first decade of life of night blindness that has material basis in homozygous or compound heterozygous mutation in the IDH3A gene on chromosome 15q25.1.

Identifier: DOID:0112147
Synonyms: IDH3A-RELATED CONDITION; RP90
Parent terms: is a autosomal recessive disease; is a retinitis pigmentosa
Evidence codes: IEA electronic annotation

Associated genes (1):
- Idh3a (isocitrate dehydrogenase 3 (NAD+) alpha): implicated via orthology, IEA based on IDH3A (Hsa)
